Transcription factor: TEAD3 (TEA domain transcription factor 3)
Species: Homo sapiens
Database: ChEA3 tissue library, hematopoietic
Content: genes co-expressed with the factor in samples of this tissue

Co-expressed genes (300):
RP11-646J21.7, DDX41, OCRL, GALNT12, CRIPAK, NAP1L4P1, YES1P1, CCDC17, ZNF417, MTCO2P11, GRIPAP1, BX842568.4, WDR5B, CRACR2B, TMEM138, NAF1, MAPK11, INVS, RP11-530N7.2, TANC1, PRKCA, PEX19, SNAPC4, MTND4P34, RP11-810K23.10,
RPS17P8, RCC1, CCZ1, OAT, GDF2, PIDD1, FNDC3A, NYX, PITPNA, RP11-807H22.5, LUZP1, LRP8, RPL13AP5, AMMECR1L, RPS3AP12, SULF2, KIAA2013, LSMEM2, BSDC1, GOLGA8T, CTD-2116N17.1, ARHGEF16, HDLBP, TIMM23, FXYD3,
CADM3, MBD3, LMNTD1, SEMA6D, TFF2, SNX18P3, PLXNB1, LRRC10, TENT5B, PLB1, PKP4, UPF1, MTND4LP31, SERPINH1, RPL39P29, GLIS2, AMOTL2, PAQR7, LUC7L, GPATCH2, IL31RA, FN1, MCRIP1, KIAA0825, LOC102724594,
ZWINT, CEP170B, GTPBP4, GNPATP, MOV10, MMP14, ALG1L3P, DNAAF2, GAS6, CHPF, FIBIN, CTAGE9, FKBP10, GALT, STC2, FAM110C, COL16A1, IKBKB, DKK3, HTRA1, CTB-50L17.14, CHMP3, AGRN, WLS, PCOLCE,
RNLS, LAMC1, RP11-30P6.1, MZF1, COL5A2, MXRA8, FSTL1, USP14, PDLIM4, MRC2, RP11-530A18.1, EPHA2, CNOT12, MMP2, ZSCAN22, ITGA3, PCBP4, SH3PXD2B, HRCT1, RP11-467P22.5, TPM2, MRGPRF, SLC2A5, TGFBI, LOXL1,
LZTS2, PLXNA1, EEF1DP8, LY6K, IRX2-DT, PHF14, SEPTIN10, HEPH, CTNNA2, FLNC, SIX5, CD151, CTD-2568A17.1, TMEM54, NUP54, METTL21A, SEMA3F, SNPH, NIBAN2, RCN3, SLTM, PRRX2, CDH11, SOX9, ERRFI1,
VASN, AC016142.1, AC104981.1, AL133335.1, SHC1, ITGB5, CD276, HAUS7, AC005086.2, FHOD3, CDC42EP1, JUP, ARMCX2, CELSR2, BLTP1, AC007163.1, COL6A1, TENM3, COL5A1, DAG1, CLMP, PPP2R2A, GPC1, FOXC2, ZNF92,
RNF216, COL7A1, COL4A2, HOXC10, ARHGEF25, ANTXR1, AF186192.5, LAMB1, GINM1, FUS, COL6A2, SIX2, PITX2, TRNP1, PCMTD1P2, DPYSL3, COL6A3, RP11-834C11.12, TEAD1, TNC, GATA6, TNFRSF12A, EFEMP2, CBARP, ZBTB45P2,
SNX7, PDGFRB, VRK1, FOXD1, TUBB3, IGFBP6, COL1A2, MFGE8, ADAMTS12, TERT, GLI3, SERPINE2, GJA1, SCARF2, ZNF396, ITGB1, CAV1, CTXN1, SERPINE1, FNDC4, CA12, NQO1, SERINC2, LTBP2, SPRY4,
VCP, COL4A1, PERP, GRIN2B, GLIS1, DCBLD2, IRS1, COL13A1, SMTN, SLC1A1, ITGA11, PCGF2, DLG5, HOXC9, MYO1B, PFN2, RP11-248E9.7, AC007040.11, ADAMTS5, CAVIN3, COL5A3, OSMR, GNG12, HGS, ATOH8,
P3H3, LURAP1L, B3GNT9, IQCJ-SCHIP1, ATAD3A, PLOD1, RP11-304F15.5, SLF1, ARHGAP39, MGAT1, COL4A6, VEGFA, EHD2, EFS, SNAI2, LOXL2, AC055733.1, SPEG, SLC25A33, CCDC9B, OCEL1, VEGFC, FJX1, OLFML3, KIRREL1,
MAGEC2, RGMB, SPARC, FBN1, CCN1, B9D1, PITX1, COL1A1, COL11A1, ZBTB7B, ITGAV, MORN1, ABLIM3, SPOCK1, MCAM, SACK1H, ARHGEF5, COPZ2, AP3B1, RP11-429P3.2, RHEB, NT5E, ARK2C, STX1A, IDUA
